# JUN phosphorylation (GO:0007258)

Organism: Drosophila melanogaster
Source: FlyEnrichr library GO Biological Process GeneRIF
Set type: genes linked to the term through PubMed papers that mention both

Genes (23):
- AGO1 (Argonaute-1)
- aPKC (atypical protein kinase C)
- Cdk1 (Cyclin-dependent kinase 1)
- Cdk7 (Cyclin-dependent kinase 7)
- crb (crumbs)
- Ets96B (Ets96B)
- gish (gilgamesh)
- hh (hedgehog)
- l(2)gl (lethal (2) giant larvae)
- Lrrk (Leucine-rich repeat kinase)
- Marf (Mitochondrial assembly regulatory factor)
- msl-1 (male-specific lethal 1)
- mus101 (mutagen-sensitive 101)
- park (parkin)
- Pink1 (PTEN-induced putative kinase 1)
- polo (polo)
- Polr2A (RNA polymerase II subunit A)
- Prx3 (Peroxiredoxin 3)
- Sas-4 (Spindle assembly abnormal 4)
- smo (smoothened)
- spz3 (spatzle 3)
- Tollo (tollo)
- Top2 (Topoisomerase 2)
